Gene list: PMC1175050__F1
Species: Homo sapiens
Database: Harmonizome dataset PFOCR Pathway Figure Associations 2024
Description: NFKB pathway regulates inflammation, dendritic cell (DC) development and function, and thymic selection and regulatory T cell production (Pathway Figure Optical Character Recognition, )
Study: PMC1175050
Link: https://pfocr.wikipathways.org/figures/PMC1175050__F1.html
Set type: pathway
Association: protein-pathway associations extracted from figures in published literature
Measurement: association by literature curation

Genes (7):
- TNF (tumor necrosis factor)
- JUN (Jun proto-oncogene, AP-1 transcription factor subunit)
- MYD88 (MYD88 innate immune signal transduction adaptor)
- CD40 (CD40 molecule)
- RELB (RELB proto-oncogene, NF-kB subunit)
- FOS (Fos proto-oncogene, AP-1 transcription factor subunit)
- TRAF6 (TNF receptor associated factor 6)
